GO term: type I transforming growth factor beta receptor binding
Species: Bos taurus
Database: Gene Ontology annotations
Description: Binding to a type I transforming growth factor beta receptor.
Identifier: GO:0034713
Synonyms: TGF-beta type I binding; transforming growth factor beta receptor type I binding; type I TGF-beta binding
Parent terms: is a transforming growth factor beta receptor binding
Aspect: molecular function
Evidence codes: IBA biological aspect of ancestor; IEA electronic annotation; ISS sequence or structural similarity

Genes annotated directly (5):
- ENG (endoglin): enables, IEA
- LRG1 (leucine rich alpha-2-glycoprotein 1): enables, IBA
- SMAD2 (SMAD family member 2): enables, IEA
- SMAD7 (SMAD family member 7): enables, IEA
- TGFB1 (transforming growth factor beta 1): enables, IEA; ISS
